Organism: Arabidopsis thaliana
Source: AGRIS AtRegNet (part 4 of 4)

DAP-seq targets, PMID 27203113, continued:
BIK1, BIM1, BIO2, BIP1, BIP2, BLH11, BLH2, BLH3, BLH4, BLH5, BLH6, BLH7, BLI, BLT, BME3, BOB1, BON1, BON3, BOP1, BOP2, BOR4, BOU, BPA1, BPC3, BPEp,
BR6OX2, BRC1, BRCA1, BRCC36B, BRD4, BRG1, BRG2, BRG3, BRH1, BRI1, BRK1, BRL1, BRL2, BRL3, BRS1, BRX, BRX-LIKE3, BRXL1, BRXL4, BS1, BSK1, BSK10, BSK2, BSK3, BSK5,
BSK6, BSK7, BSK8, BSL1, BSL2, BST1, BT1, BTI2, BTS, BUBR1, BXL1, bZIP16, bZIP19, bZIP2, BZIP25, BZIP27, BZIP28, bZIP3, bZIP4, bZIP42, bZIP43, bZIP44, bZIP5, BZIP53, bZIP58,
BZIP60, BZIP61, bZIP68, bZIP7, bZIP70, BZIP9, BZO1, BZO2H3, BZS1, C/VIF1, C2, C4H, CA1, CA2, CAB2, CAD1, CALS1, CalS7, CAM1, CAM5, CAM8, CAMS1, Cand1, CAND1, Cand7,
CAP1, CAS1, CASP, CASP3, CAT2, CAT4, CAX3, CAX4, CAX5, CB5-C, CB5-D, CBF1, CBF4, CBL, CBL2, CBL5, CBL8, CBP20, CBSX5, CBSX6, CCB1, CCC1, CCD7, CcdA, CCH,
CCP1, CCP2, CCR1, CCS52A2, CCT1, cdc2cAt, CDC48B, CDF1, CDF2, CDF3, CDI, CDKB1;1, CDKB1;2, CDKB2;2, CDKC;1, CDL1, CDPK19, CDPK6, CDPK9, CDS1, CDS2, CDS4, CDS5, CDT1, CDT1A,
CDT1B, CEL2, CEL3, CEN2, CENP-C, CER10, CER2, CER7, CERK1, CES, CES101, CESA10, CESA5, CFIM-25, CGA1, CGL1, CH1, CHC1, CHI, CHL-CPN10, ChlAKR, CHR11, CHR17, CHR18, CHR38,
CHR4, CHR5, CHUP1, CHX18, CHX20, CHX24, chx28, CHX3, CIB1, CIB5, cICDH, CID10, CID12, CID13, CID3, CID4, CID9, CIL, CIP1, CIP111, CIPK1, CIPK12, CIPK15, CIPK2, CIPK21,
CIPK22, CIPK23, CIPK25, CIPK4, CIPK5, CIPK7, CK1, CKA1, ckl12, CKL13, ckl3, ckl5, CKL6, ckl8, CKS, CKX1, CKX3, CKX5, CKX6, CKX7, CLA1, CLC-A, CLC-B, CLC-C, CLE1,
CLE11, CLE12, CLE16, CLE18, CLE19, CLE21, CLE25, CLE26, CLE27, CLE4, CLE40, CLE41, CLE42, CLE43, CLE44, CLE45, CLE5, CLE6, CLE7, CLE9, CLH2, CLL2, CLP2, CLPB3, CLPB4,
CLPP3, CLPR1, CLPR4, CLT1, CLT2, CLUB, CLV1, CM1, CML11, CML30, CMPG1, CMPG2, CMT1, CMT2, CMT3, CNBT1, CNGC1, CNGC11, CNGC14, CNGC15, CNGC18, CNGC19, CNGC8, CNGC9, CNI1,
CNX1, CO, COAD, COBL11, COL1, COL2, COL5, COL9, COP1, COP8, COP9, COPT1, COPT3, COPT4, COPT6, COR27, COX15, CP1, CPC, CPD, cpHsc70-2, CPI1, CPK1, CPK13, CPK16,
CPK18, CPK21, CPK25, CPK29, CPK30, CPK32, CPK33, CPK5, CPK6, CPL3, Cpn60beta2, Cpn60beta3, CPR1, CPSF160, CPZ, CR4, CR88, CRA1, CRC, CRCK1, CRF1, CRF10, CRF11, CRF12, CRF2,
CRF3, CRF4, CRK, CRK1, CRK10, CRK11, CRK16, CRK19, CRK2, CRK20, CRK25, CRK3, CRK36, CRLK1, CRR3, CRT3, CRTISO, CRU3, CRY2, CRY3, CSA1, CSD1, CSD2, CSDP1, CSI1,
CSLA01, CSLA02, CSLA03, CSLA10, CSLA11, CSLB06, CSLC5, CSLD2, CSLD6, CSLE1, CSN5A, CSN6B, CSP3, CSR1, CSY3, CSY5, CT-BMY, CTEXP, CUC1, CUC3, CUL2, CUL4, CVP2, CW14, CW7,
CW9, CWINV2, CXE12, CXE17, CXE5, CYC1BAT, CYCA1;1, CYCA1;2, CYCA3;4, CYCB1;4, CYCB2;2, CYCB3;1, CYCD3;1, CYCD3;2, CYCD3;3, CYCD4;1, CYCD4;2, CYCP4;1, CYCP4;2, CYCT1;2, CYP38, CYP5, CYP51G1, CYP702A1, CYP702A8,
CYP705A12, CYP705A13, CYP705A24, CYP705A25, CYP705A4, CYP705A9, CYP707A1, CYP707A2, CYP707A3, CYP708A1, CYP708A2, CYP709B1, CYP711A1, CYP715A1, CYP718, CYP71A25, CYP71A26, CYP71A27, CYP71B12, CYP71B13, CYP71B14, CYP71B18, CYP71B19, CYP71B20, CYP71B21,
CYP71B30P, CYP71B36, CYP71B38, CYP71B8, CYP722A1, CYP724A1, CYP72A7, CYP72C1, CYP735A2, CYP76C3, CYP76C6, CYP77B1, CYP78A5, CYP78A8, CYP78A9, CYP79A3P, CYP81D1, CYP81D11, CYP81D4, CYP81D5, CYP84A4, CYP86A1, CYP86A2, CYP86A4, CYP86C1,
CYP86C2, CYP87A2, CYP88A3, CYP89A2, CYP89A5, CYP90D1, CYP91A2, CYP94B3, CYP94C1, CYP94D2, CYP96A1, CYP96A4, CYP97A3, CYP97B3, CYP98A9, CYS1, CYT1, CYTC-2, CZF1, D27, D6PK, DA1, DABB1, DAC, DAD1,
DAG1, DAN1, DAR2, DAR6, DAR7, DBP1, DCL1, DCL3, DCL4, DCP5-L, DD11, DDB2, ddf2, DDI1, DEAR3, DECOY, DEG1, DEG12, DEG14, DEG15, DEG2, DEG6, DEG8, DEK1, DEL1,
DEL2, DELTA-OAT, DES-1-LIKE, DFB, DFC, DFL1, DGAT3, DGK2, DGK4, DGK5, DGK6, DGK7, DGL, DGR1, DGS1, DHDPS1, DHNAT1, DHS1, DI21, DIM1B, DIN10, DIN11, DIN2, DIR1, DIR6,
DJ1A, DJ1F, DL1C, DL3, DME, DML1, DML2, DML3, DMP1, DMP2, DMP7, DMS11, DMT2, DOF1, DOF2, DOF2.4, DOT5, DPA, DPA4, DPB, DPBF2, DPD1, DPE1, DPL1, DPMS3,
DRB4, DREB26, DREB2A, DREB2C, DRIP1, DRIP2, DRM2, DRM3, DRNL, DRP3A, DRP4C, DRP5A, DRT100, DRT101, DSEL, DSI-1VOC, DTA2, DTA4, DUF4, DUF6, DUF8, DUF9, DUR, DVL21, DWA3,
DWF1, DXPS1, DXR, E1 ALPHA, E12A11, E13L3, E2F3, EB1a, EBF1, EBP, EBS1, EBS3, EC1.2, ECA1, ECA2, ECA3, ECA4, ECH2, ECIP1, ECT3, ECT6, ECT8, EDA11, EDA12, EDA14,
EDA18, EDA2, EDA21, EDA24, EDA25, EDA3, EDA32, EDA34, EDA35, EDA40, EDA5, EDA6, EDA9, EDD1, EDF3, EDR2, EDS5, eEF-1Bb1, EEL, EFE, EFR, EFS, EGL3, EGY1, EHB1,
EHD1, EHD2, EICBP.B, EIF2 ALPHA, EIF2 BETA, EIF2 GAMMA, EIF3C, EIF4A-2, EIF4A1, EIF4E, EIF4G, EIL3, EIN2, EIN3, EIN4, EIR1, ELF3, ELF4, ELF4-L2, ELF6, ELF8, ELIP1, ELIP2, ELO1, ELO3,
EM1, EMB1025, EMB1030, emb1067, EMB1080, EMB1135, emb1138, emb1187, EMB1241, EMB1303, emb1427, emb1441, EMB1444, emb1579, emb1644, emb1688, EMB1873, emb1967, emb1997, emb2170, EMB2279, EMB2369, EMB2423, emb2458, EMB2656,
EMB2719, emb2731, emb2734, emb2735, emb2746, EMB2752, EMB2753, EMB2758, EMB2759, EMB2761, EMB2763, EMB2765, EMB2769, EMB2771, EMB2785, EMB2794, EMB2795, EMB2799, EMB3006, EMB3011, EMB3105, EMB3108, EMB3113, EMB3120, EMB3123,
EMB3126, EMB3144, EMB3147, EME1A, EME1B, EMF1, EMF2, ENODL14, ENODL15, ENODL16, ENODL18, ENODL4, ENODL9, ENT4, ENT6, EP1, EP3, EPC1, EPF1, EPR1, EPS1, ER, ERA1, ERCC1, ERD14,
ERD15, ERD2, ERD3, ERD4, ERD5, ERD6, ERF-1, ERF1, ERF10, ERF104, ERF2, ERF38, ERF4, ERF7, ERF73, ERF8, ERG28, ERO2, Erv1, ESC, ESD4, ESE1, ESL1, ESP1, ESR1,
ETFQO, ETL1, ETO1, ETT, EX1, EXL2, EXL4, EXL5, EXL7, EXO70A1, EXO70D1, EXO70F1, EXO70H1, EXO70H4, EXO70H5, EXO70H7, EXP3, EXPA1, EXPA10, EXPA11, EXPA14, EXPA15, EXPA19, EXPA22, EXPA4,
EXPA6, EXPA9, EXPB2, EXPB3, EXPB6, EXT3, F8H, FAB1A, FAB1C, FAB1D, FAC1, FACT, FAD2, FAD3, FAF1, FAF2, FAF3, FAF4, FAH1, FAH2, FANCM, FAO3, FAP1, FAP2, FAR4,
FAR5, FAS1, FAS2, FATB, FBA2, FBA4, FBH1, FBH2, FBH4, FBP, FBP7, FBR12, FBS3, FBS4, FBW2, FCA, FD, FdC2, FES1, Fes1A, Fh5, FH6, FHL, FHY3, FIB2,
FIB4, FIO1, FIP1, FIP37, FIS1B, FKBP13, FKD1, FKF1, FLA14, FLA17, FLA18, FLK, FLP, FLP1, FLS1, FLS3, FLS6, FLU, FMA, FMO, FMO GS-OX1, FMO GS-OX3, FMO GS-OX4, FMO GS-OX5, FNR2,
FOA1, FOLB2, FOLK, FP3, FP6, FPA, FPF1, FRA1, FRA8, FRB1, FRD3, FRK1, FRO1, FRO4, FRO8, FRS1, FRS3, FRS4, FRS5, FRS7, FRU, FT, FTIP1, FTSH12, FU,
FUG1, FUR1, FUS12, FUS3, FUS5, FUT11, FUT2, FUT3, FUT4, FUT9, FWA, FZR2, G-TMT, G1, G18E, G2484-1, G4, G6PD1, G6PD4, G6PD5, G6PD6, GA1, GA20OX1, GA20OX3, GA2OX2,
GA2OX4, GA2OX6, GA3OX1, GAD, GAD2, GAD3, GAD4, GAE4, GAE5, GAE6, GAF1, GAI, GALS1, GALS2, GALS3, GALT1, GAMMA CA2, GAMMA-VPE, GAMT1, GAMT2, GAPA-2, GASA4, GASA6, GATA1, GATA10,
GATA11, GATA12, GATA13, GATA15, GATA19, GATA20, GATA23, GATA27, GATA3, GATA4, GATA5, GATA6, GATA9, GATL10, GATL2, GATL3, GATL5, GATL7, GAUT1, GAUT11, GAUT12, GAUT14, GBF2, GBF6, GBSS1,
GC1, GC4, GC5, GC6, GCP4, GCS1, GDCH, GDH2, GDPD3, GDPD4, GDU2, GDU4, GDU7, GFA2, GGP1, GGPS2, GGPS6, GGR, GGT1, GGT2, GH3.17, GH3.4, GH3.9, GH9A4, GH9B1,
GH9B18, GH9B6, GH9B8, GH9C2, GH9C3, GID1A, GID1B, GID1C, GIL1, GILP, GILT, GIS, GL3, GlcNAc1pUT1, GlcNAc1pUT2, GLDH, GLIP4, GLK2, GLL22, GLN1.3, GLR1.1, GLR2.1, GLR2.2, GLR2.4, GLR2.5,
GLR2.6, GLR2.7, GLR2.8, GLR2.9, GLR3.4, GLR3.6, GLT1, GLTP2, GLU1, GLU2, GLUR2, GLX2-1, GLX2-5, GLYI7, GLYI8, GME, GMII, GNA1, GNC, GolS1, GolS4, GolS6, GONST1, GONST2, GONST3,
GONST4, GORK, GOS12, GPAT1, GPAT3, GPAT5, GPAT6, GPAT9, GPDHp, GPK1, GPP1, GPT1, GPX2, GPX4, GPX5, GR-RBP1, GR-RBP3, GR1, GRF1, GRF10, GRF11, GRF2, GRF3, GRF4, GRF5,
GRF6, GRF8, GRF9, GRI, GRIK1, GRL, GRP16, GRP17, GRP2B, GRP3S, GRV2, GRX480, GRXC1, GrxC5, GS2, GSA2, GSH1, GSH2, GSK1, GSL03, GSL04, GSL05, GSL09, GSL1, GSL10,
GSL11, GSL12, GSNAP, GSR2, GSTF10, GSTF11, GSTF2, GSTL3, GSTT2, GSTU10, GSTU11, GSTU12, GSTU13, GSTU20, GSTU25, GSTU26, GSTU3, GSTU4, GSTU5, GSTU9, GT-1, GT13, GT18, GTA2, GTE6,
GTE7, GTG2, GTL1, GTR1, GTR2, GulLO2, GulLO4, GulLO6, GUS1, GUS2, GUT1, GYRA, GYRB1, GYRB2, H2AXA, HA1, HA11, HA2, HA3, HA6, HA8, HAB1, HAC2, HAC4, HAC5,
HAF01, HAG2, HAI1, HAI2, HAI3, HAM1, HAM3, HAM4, HAOX1, HAP8, HAT1, HAT14, HAT2, HAT22, HAT3, HAT9, HB-1, HB-12, HB-2, HB-3, HB-7, HB-8, HB1, HB16, HB17,
HB2, HB20, HB21, HB22, HB23, HB25, HB26, HB30, HB32, HB33, HB34, HB4, HB5, HB51, HB6, HCA2, HCF106, HCF107, HCF164, HCF244, HCHIB, HCS1, HDA14, HDA7, HDA9,
HDG1, HDG11, HDG12, HDG3, HDG4, HDG8, HDG9, HEB1, HEC2, HEI10, HEMA2, HEMA3, HEME1, HEMG2, HERK1, HEXO3, HHP1, HIK, HINT 2, HIP1, HIPP21, HIPP25, HIPP27, HIR2, HIRA,
HISN6B, HIT3, HK1, HK5, HKT1, HL, HLL, HLS1, HMA2, HMA4, HMA5, HMG, HMG1, HMGB1, HMGB3, HMGB5, HMGB6, HMGS, HMT-1, HO2, HOL1, HON5, Hop1, Hop2, HOS15,
HPL1, HPR3, HPT1, HR4, HRB1, Hrd1B, HS1, HSC70-1, HSD3, HSF1, HSF4, HSFA1D, HSFA6B, HSFA7A, HSFB3, HSFB4, HSFC1, HSI2, HSL1, HSL2, HSP1, HSP17.4, HSP18.2, Hsp70-2, HSP81-3,
HSPRO2, HST, HTA2, HTA6, HUA2, HUB1, HVA22A, HVA22D, HVA22E, HVA22F, HWS, HXK1, HXK2, HXK3, HYP1, HYR1, IAA1, IAA13, IAA14, IAA15, IAA16, IAA18, IAA28, IAA32, IAA8,
IAA9, IAGLU, IAMT1, IAR4, IBM1, IBR5, IBS1, ICDH, ICE1, ICK3, ICK5, ICL, ICR1, ICS2, IDD1, IDD11, IDD12, IDD14, IDD16, IDD4, IDD5, IDD7, IDH-VI, IDL1, IDL3,
IDL4, IDN2, IGMT2, IGMT5, IGPD, IIL1, ILA, ILL1, ILL3, ILP1, ILR1, ILR2, IMB1, IMK2, IMPA-4, IMPA-5, IMPA-6, INO80, INT4, INV-E, IP5PI, IP5PII, IPK1, IPK2a, IPK2BETA,
IPS1, IPT1, IPT2, IPT7, IPT8, IQD1, IQD12, IQD14, iqd15, iqd21, IQD22, IQD24, IQD25, IQD26, IQD27, IQD28, IQD29, IQD3, IQD30, iqd32, iqd33, IQD5, IQD6, IQD7, IRE1A,
IREG1, IRT1, IRT3, IRX1, IRX14, IRX14-L, IRX15-L, IRX9-L, ISA3, ITN1, IVD, IWS1, J2, J8, JAL34, JAZ11, JAZ5, JKD, JLO, JMJ14, JMJ18, JMT, JOSL, JR1, JRG21,
KAB1, KAC2, KAK, KAN2, KAN3, KAPP, KAS III, KAT1, KCO2, KCO3, KCR1, KCS10, KCS12, KCS15, KCS18, KCS19, KCS20, KCS21, KCS4, KCS5, KCS8, KCS9, KDTA, KEA1, KEA4,
KEA6, KEG, KICP-02, KIN10, KINESIN-13A, KIPK, KLCR2, KLCR3, KMS1, KMS2, KNAT2, KNAT3, KNAT4, KNAT5, KNAT6, KNAT7, KNATM, KNU, KP1, KPL, KRP2, KRP6, KT1, KT2, KTF1,
KTI1, KUF1, KUOX1, KUP10, KUP11, KUP3, KUP5, KUP6, KUP7, La1, La2, LAC1, LAC5, LAC7, LAC8, LACS1, LACS9, LAG13, LARP6a, LARP6c, LAS, LAX1, LAX3, LBD11, LBD15,
LBD21, LBD29, LBD4, LBD42, LBD7, LBD8, LBD9, LBO1, LCB1, LCR, LCR12, LCR13, LCR15, LCR16, LCR17, LCR19, LCR23, LCR27, LCR29, LCR30, LCR31, LCR32, LCR33, LCR34, LCR35,
LCR36, LCR37, LCR39, LCR4, LCR40, LCR42, LCR43, LCR47, LCR48, LCR5, LCR50, LCR54, LCR57, LCR60, LCR63, LCR66, LCR67, LCR68, LCR69, LCR73, LCR82, LCR84, LCR85, LD, LEC2,
LECRKA4.2, LECRKA4.3, LEJ2, LEP, LETM1, LEW1, LFY, LGT8, LHCA4, LHCB2.1, LHCB2.3, LHCB5, LHT1, LHT7, LHW, LHY, LIF2, LigB, LIL3:1, LINC2, LINC3, LNG1, LOG1, LOG2, LOG3,
LOG4, LOG5, LOG6, LOG8, LOG9, LOH2, LOJ, LOL2, LON1, LON2, LON3, LON4, LOX3, LOX4, LOX5, LP1, LPA19, LPAT5, LPD1, LPP2, LPP3, LPP4, LPPbeta, LPPepsilon1, LPPepsilon2,
LPR1, LPR2, LpxB, LpxK, LRB1, LRE, LRL1, LRL2, LRP1, LRR XI-23, LRX2, LSH1, LSH10, LSH2, LSH3, LSH5, LSH8, LSM1A, LSM3A, LSM3B, LTA2, LTI30, LTI78, LTL1, LTP,
LTP12, LTP2, LTPG2, LUG, LUH, LUL3, LUP1, LUP2, LUP5, LYK2, LYK3, LYK4, LYM2, M17, MAA3, MAB1, MAC3A, MAD2, MAF3, MAF5, MAG1, MAK10, MAKR2, MAKR3, MAKR4,
MAKR5, MAKR6, MAM1, MAN1, MAN7, MAP1D, MAP2A, MAP2B, MAP65-2, MAP65-5, MAP65-7, MAP65-8, MAP70-1, MAP70-2, MAP70-5, MAPKKK14, MAPKKK15, MAPKKK17, MAPKKK18, MAPKKK5, MAPKKK6, MAPKKK7, MAPR2, MAPR3, MAX2,
MBD02, MBD13, MBD3, MBD9, MBF1C, MC1, MC9, MCA1, MCM2, MCM5, MCT1, MDAR1, MED19A, MEE13, MEE15, MEE22, MEE23, MEE27, MEE29, MEE3, MEE44, MEE5, MEE55, MEE59, MEE62,
MEE66, MEE9, MEF19, MEF20, MEF21, MEF29, MEKK1, MEMB11, MES1, MES10, MES11, MES12, MES14, MES16, MES3, MES7, MFDX1, MFDX2, MFP1, MGDC, MGH3, MGP, MGP1, MGP2, MGT5,
MGT7, MIF2, MIOX5, MIR156c, MIR156g, MIR159a, MIR159b, MIR160a, MIR160b, MIR160c, MIR161, MIR162b, MIR164b, MIR164c, MIR165b, MIR166a, MIR166b, MIR166c, MIR166d, MIR166e, MIR166f, MIR167a, MIR167c, MIR168a, MIR168b,
MIR169b, MIR169f, MIR169i, MIR169l, MIR172a, MIR172d, MIR172e, MIR173, MIR319a, MIR319b, MIR390a, MIR393a, MIR393b, MIR394a, MIR394b, MIR395b, MIR395d, MIR395e, MIR396b, MIR397a, MIR398b, MIR399a, MIR399c, MIR400, MIR402,
MIR405a, MIR405b, MIR405d, MIR407, MIR413, MIR414, MIR416, MIR417, MIR418, MIR447b, MIR472, MIR778, MIR781a, MIR822, MIR824, MIR825, MIR830, MIR831, MIR833a, MIR834, MIR844, MIR848, MIR849, MIR858a, MIR862,
MIR865, MIR866, MIR867, MIRO1, MIZ1, MKK3, MKK4, MKK7, MKP1, ML1, ML2, MLH1, MLH3, MLO10, MLO11, MLO12, MLO13, MLO14, MLO2, MLO4, MLO6, MLO8, MLO9, MLP165, MLP31,
MLP328, MLP329, mMDH1, mMDH2, MMT, MMZ2, MMZ3, MNS2, MNS3, MOB1-like, MOD1, MOR1, MORF4, MOS6, MOT1, MP, MPC, MPK10, MPK14, MPK15, MPK18, MPK19, MPK20, MPK7, MPL1,
MRH1, MRH2, MRL1, MRLK, MS3, MS5, MSBP1, mSFC1, MSL10, MSL5, MSL6, MSL9, MSR1, MSRA5, MSRB2, MSRB7, MSRB8, MSRB9, MSS1, MST1, MT2A, MT2B, MTACP-1, MTHFR2, mtHsc70-1,
mtLPD2, MTM2, MTN1, MTO1, MTO2, MUB1, MUB2, MUB4, MUB5, MUB6, MUG1, MUM2, MUR4, MUS81, MUTE, MVD1, MYA2, MYB0, MYB101, MYB102, MYB104, MYB105, MYB107, MYB108, MYB109,
MYB11, MYB113, MYB116, MYB118, MYB119, MYB13, MYB14, MYB15, MYB16, MYB17, MYB21, MYB23, MYB26, MYB27, MYB28, MYB3, MYB30, MYB305, MYB31, MYB33, MYB34, MYB36, MYB3R-5, MYB4, MYB40,
MYB41, MYB43, MYB49, MYB50, MYB51, MYB54, MYB55, MYB58, MYB59, MYB6, MYB60, MYB61, MYB63, MYB64, MYB66, MYB67, MYB68, MYB7, MYB70, MYB72, MYB73, MYB77, MYB78, MYB80, MYB81,
MYB82, MYB84, MYB85, MYB86, MYB87, MYB9, MYB92, MYB96, MYBC1, MYC2, MYC3, MYC4, MYR1, NAC001, NAC004, NAC005, NAC011, NAC014, NAC024, NAC028, NAC032, NAC036, NAC044, NAC046, NAC047,
NAC048, NAC049, NAC050, NAC052, NAC061, NAC062, NAC066, NAC069, NAC070, NAC071, NAC073, NAC074, NAC075, NAC077, NAC083, NAC088, NAC090, NAC095, NAC096, NAC097, NAC101, NAC103, NAC105, NAC2, NAC6,
NADK1, NADP-ME2, NADP-ME3, NAI2, NAK, NAKR3, NAM, NANA, NAP, NAP12, NAP1;3, NAP5, NAPRT1, NAPRT2, NAR1, NAS4, NAT7, NAT8, NBP35, NCBP, NCED3, NCED5, NCED6, NCLPP7, NCRK,
NDB1, NDB2, NdhL, NDL1, NDPK2, NDT1, NDT2, NEK1, NEK2, NEK3, NEK4, Nek7, NERD, NET1A, NET1B, NET1C, NET1D, NET4A, NF-YA2, NF-YA3, NF-YA5, NF-YA6, NF-YA8, NF-YA9, NF-YB10,
NF-YB12, NF-YB8, NF-YC11, NF-YC12, NF-YC7, NF-YC8, NFU3, NGA1, NGA3, NGA4, NHD1, NHL2, NHL25, NHL3, NHX1, NHX6, NHX8, NIA1, NIA2, NIG1, NIK1, NIK2, NIK3, NIMIN-2, NIMIN1,
NINJA, NIP2;1, NIP3;1, NIP4;2, NIP5;1, NIT1, NIT2, NIT3, NKS1, NLA, NLP7, nMAT1, NOA1, NodGS, NOGC1, NOL, NOV, NOXY38, NP1, NP3, NPG1, NPGR2, NPH4, NPQ4, NPR1,
NPSN13, NPY3, NRAMP1, NRAMP2, NRB4, NRP1, NRPA1, NRPA2, NRPB2, NRPB3, NRPB6A, NRPB8A, NRPB8B, NRPB9A, NRPC2, NRPD1A, NRPD1B, NRPD2A, NRPD2B, NRPD4, NRPE7, NRS/ER, NRT1.1, NRT1.5, NRT1.8,
NRT1.9, NRT1:2, NRT2.2, NRT2.3, NRT2.4, NRT2.6, NS1, NSH5, NSP1, NST-K1, NST1, NTL, NTL9, NTMC2T6.1, NTRA, NTT, NUB, NUC, NUDT12, NUDT17, NUDT18, NUDT2, NUDT22, NUDT4, NUDT8,
NUDT9, NUDX25, NUDX27, NUFIP, OASC, OBP1, OBP2, OBP3, OCT1, OCT4, OEP16-1, OFP1, OFP16, OFP17, OFP3, OFP5, OFP6, OFP7, OFP8, OFP9, OLEO3, OMR1, OMT1, OPS, OPT3,
ORC3, ORC5, ORP2A, ORP2B, ORP4A, ORP4C, OSB3, OSB4, OTP43, OTS2, OVA1, OVA2, OVA4, OVA9, OXP1, OXS2, OXS3, OZF2, OZS1, p24delta5, P5CS2, PA2, PA200, PAA1, PAB2,
PAB5, PAB8, PAD3, PAD4, PAE1, PAE2, PAHX, PAKRP1, PAL3, PAL4, PANC, PANK1, PAO1, PAO2, PAO5, PAP1, PAP10, PAP18, PAP19, PAP2, PAP20, PAP22, PAP25, PAP26, PAP28,
PAP3, PAP5, PAPP2C, PARC6, PARG2, PARP1, PARP2, PARVUS, PAS2, PAT2, PATL1, PBB2, PBE1, PBF1, PBL1, PBP1, PC-MYB1, PCFS4, PCK1, PCL1, PCNA2, PCR1, PCR11, PCS1, PDAT,
PDCB4, PDE135, pde194, PDE331, PDE337, PDE338, PDE345, PDF2.1, PDF2.5, PDIL1-3, PDIL1-5, PDIL5-3, PDLP1, PDLP6, PDLP7, PDV1, PE11, PECT1, PEI1, PEL1, PEN1, PEN3, PEP, PEPC1, PEPKR2,
PERK1, PERK10, PERK12, PERK14, PERK5, PERK8, PETE1, PEX11C, PEX11E, PEX12, PEX6, PFA-DSP1, PFA-DSP2, PFD3, PFD5, PFD6, PFI, PFK1, PFK5, PFK7, PFT1, PG1, PGDH, PGI1, PGK1,
PGL1, PGL5, PGLP2, PGM2, PGP1, PGR3, PGSIP3, PGSIP4, PGSIP8, PHB, PHB3, PHI-1, PHL1, PHO1, PHO1;H1, PHO2, PHOS32, PHOS34, PHOT2, Phox1, Phox2, Phox3, PHR1, PHS1, PHS2,
PHT1;2, PHT1;4, PHT1;5, PHT4;2, PHV, PHYA, PHYE, PHYLLO, PI, PI-4KBETA1, PI-4KBETA2, PI4K GAMMA 7, PID, PID2, PIF3, PIF4, PIF7, PIL1, PIL5, PIN1, PIN3, PIN4, PIN6, PIN8, PIP1;4,
PIP1B, PIP1C, PIP2;5, PIP2E, PIP3, PIP5K1, PIP5K2, PIP5K3, PIP5K9, PIR121, PIRL3, PIRL4, PIRL5, PIS1, PIT1, PK1B, PKDM7D, PKP-BETA1, PKR2, PKS2, PKT3, PKT4, PLA-I{beta]2, PLAT3, PLC1,
PLC4, PLC9, PLDBETA1, PLDDELTA, PLIM2b, PLL1, PLL4, PLP3a, PLP4, PLP6, PLP8, PLP9, PLR1, PLT1, PMAT1, PMD2, PME1, PME3, PME38, PME5, PME61, PMEPCRA, PMEPCRF, PMH1, PMP,
PMR5, PMT5, PMT6, PNC2, PNG1, PNP-A, PnsB4, PnsL1, POK2, POL, POLD4, POLGAMMA1, POLGAMMA2, POLH, Pol{lambda}, POP1, POP2, POP4, POR C, PP2-A1, PP2-A10, PP2-A13, PP2-A14, PP2-A2, PP2-A7,
PP2-A8, PP2-B14, PP2-B15, PP2-B5, PP2-B6, PP2C52, PP2C74, PPa1, PPa5, PPa6, PPC1, PPC2, PPC3, PPC4, PPCK1, PPDK, PPH, PPI1, PPI2, PPL1, pPLAIIIbeta, PPX2, PR-1-LIKE, PRA1.B6, PRA1.F4,
PRA1.G2, PRAF1, PRE5, PRF1, PRK, PRK2A, PRK6, PRL, PRL1, PRMT1A, PRMT3, PRMT7, PRN, PROPEP2, PROPEP4, PROT2, PRP2, PRP40A, PRP40B, PRP40C, PRR1, PRR2, PRS, PRT1, Prx37,
PRX52, PRXCB, PRXQ, PRXR1, PS2, PSAD-1, PSAO, PSBP-1, PSBW, PSD3, PSK1, PSK5, PSKR1, PSL4, PSRP4, PSRP6, PSS1, PSY1R, PTAC4, PTAC9, PTB1, PTB3, PTF1, PTI1-4, PTL,
PTM, PTR1, PUB12, PUB13, PUB14, PUB15, PUB17, PUB19, PUB22, PUB23, PUB25, PUB26, PUB29, PUB4, PUB43, PUB8, PUB9, PUCHI, PUM1, PUM11, PUM12, PUM15, PUM17, PUM18, PUM2,
PUM3, PUM4, PUM5, PUM6, PUM8, PUP19, PUP2, PUP3, PUP5, PUP6, PUR ALPHA-1, PUR5, PUT1, PUT2, PUT4, PUX4, PWD, PXY, PYK10, PYL10, PYL4, PYL6, PYL7, PYR1, QRT1,
QRT2, QRT3, QSOX1, QWRF2, QWRF3, QWRF4, QWRF8, RAB7B, RAB8, RABA1b, RABA1d, RABA1g, RABA1i, RABA2c, RABA2D, RABA5E, RABC2b, RABG3A, RABG3B, RABG3d, RABH1e, RAC10, RAC6, RAD23D, RAD4,
RAD50, RAD51B, RAD52-1, RAD9, RALFL12, RALFL26, RALFL27, RALFL3, RALFL5, RALFL8, RAN1, RAN4, RanBPM, RAP2.2, RAP2.4, RAP2.7, RAT5, RAX2, RBCS1B, RbcX1, RBE, RBL, RBL10, RBL14, RBL2,
RBL4, RBL6, RBOH F, RBOHB, RBOHD, RBP-DR1, RBP31, RBP45A, RBP45B, RBP47A, RBP47B, RBP47C', RCAR1, RCAR3, RCD1, RCE1, RCF3, RCI2A, RCI3, RCK, RD20, RD21A, RD22, RDH2, RDR2,
RE2, REM1, REM22, REV, REV3, REV7, RFC1, RFC3, RFL1, RFR1, RGA1, RGD3, RGF1, RGF2, RGF3, RGF4, RGF5, RGF8, RGL2, RGLG2, RGLG4, RGP2, RGS1, RGXT1, RGXT3,
RH1, RH39, RHA1A, RHA2A, RHA2B, RHA3A, RHA3B, RHB1A, RHD1, RHD3, RHD6, RHL1, RHM1, RHS17, RHS6, RIC1, RIC10, RIC2, RIC4, RIC7, RIF10, RIN1, RIN2, RIN4, RING,
RIP1, RIP2, RIP3, RIP4, RIP5, RK1, RKF1, RKP, RL2, RL3, RLK4, RLK902, RLP11, RLP14, RLP18, RLP24, RLP29, RLP34, RLP37, RLP38, RLP44, RLP45, RLP46, RLP56, RMA1,
RMA2, RMF, RMI1, RNL, RNR1, RNR2A, RNS2, ROC5, ROC7, ROL5, ROP9, ROPGEF11, ROPGEF13, ROPGEF14, ROPGEF3, ROPGEF5, ROS4, ROT3, ROXY1, ROXY2, RP1, RPB5E, RPK2, RPL, RPL12-B,
RPL15, RPL23AB, RPL34, RPL5B, RPL9, RPN10, RPN8A, RPP27, RPS2, RPS28, RPS6, RPT2, RR10, RR12, RR18, RR2, RR20, RR21, RR22, RR23, RR3, RR5, RRA2, RRF, RRP41,
RRP45a, RRS1, RRTF1, RS31, RS31a, RS41, RSH1, RSH2, RSL2, RSL4, RSW3, RSZ22, RTE1, RTFL15, RTFL19, RTFL2, RTFL21, RTFL6, RTFL8, RTL3, RUG1, RUL1, RUP1, RUP2, RUS4,
RUS6, RUXF, RVE2, RWA1, RWA2, RXF12, S6K2, SAB, SAC3B, SAC51, SAD1, SADHU2-1, SADHU3-1, SADHU3-2, SADHU5-2, SAG20, SAG29, SAHH2, SAM-2, SAMC1, SAP, SAP10, SAP130a, SAPX, SAR1,
SARD1, SARK, SAT32, SAUR36, SAUR9, SAY1, SBH1, SBP3, SBT4.12, SC3, SCA3, SCAB1, SCC3, SCE1, SCI1, SCL13, SCL14, SCL3, SCL30, SCL33, SCO2, SCP2, SCPL13, scpl18, SCPL19,
scpl20, scpl28, scpl30, scpl31, SCPL34, scpl35, scpl39, SCPL45, scpl46, SCPL49, SCPL51, SCR, SCRL16, SCRL2, SCRL21, SCRL23, SCRL9, SD2-5, SDD1, SDE3, SDE5, SDF2, SDG14, SDG16, SDG25,
SDG29, SDG38, SDG4, SDH4, SDH8, SDN2, SDP1-LIKE, SDR1, SDR2, SDR5, SEC, SEC10, SEC1A, SEC5B, SEH, SEOR1, SEP2, SEP4, SERAT2;1, SERAT2;2, SERAT3;2, SERK4, SERK5, SETH3, SETH6,
SEX1, SEX4, SFGH, SFH3, SFP2, SFR2, SGB1, SGR4, SGR5, SGR9, SGT1A, SHA, SHB, SHB1, SHH2, SHM2, SHM7, SHN1, SHOC1, SHOT1, SHP1, SHP2, SHS1, SHV2, SHV3,
SHW1, SIAR1, SIB1, SIB2, SIG2, SIGA, SIGC, SIGE, SIM, SINAT2, SIP1, SIP1;2, SIP2;1, SIP3, SIP4, SIR, SIS, SIS3, SK1, SK11, SK13, SK14, SK19, SK2, SK21,
SK32, SK41, SK7, SK8, SK9, SKIP2, SKIP5, SKIP6, SKL1, SKOR, SKS1, sks17, sks18, sks4, sks5, SKS6, sks8, sks9, SKU5, SLAH1, SLAH2, SLK1, SLK2, SMAP1, SMAP2,
SMC2, SMC6A, SMG7, SMO2-1, SMO2-2, SMT1, SMT2, SMU1, SMZ, SNAP33, SNF7.2, SNL3, SNOR105, SNRK2.10, SNRK2.3, SNRK2.7, SNZ, SOB3, SOFL2, SOG1, SOL1, SON1, SOS1, SOS2, SOS3,
SOS4, SOX, SP1L2, SP1L3, SP1L4, SP1L5, SPA4, SPC98, SPDS1, SPDS3, SPH1, SPHK2, SPI, SPK1, SPL, SPL10, SPL12, SPL15, SPL2, SPL4, SPL5, SPL7, SPL9, SPP1, SPPL2,
SPPL4, SPS1, SPS1F, SPS3F, SPT, SQE2, SQE3, SQE6, SQP2, SQS1, SR, SR1, SR34a, SRC2, SRF1, SRF2, SRF5, SRF6, SRF7, SRF8, SRG1, SRO1, SRO2, SRP2, SRP3,
SRS2, SRS3, SRS6, SRT1, SS1, SS3, SS4, SSL3, SSR16, ST2A, ST4A, ST4C, STK, STL2P, STM, STN1, STN7, STOMAGEN, STOP1, STP1, STP2, STP4, STP6, STS, STT3A,
STY17, STY46, STZ, SUA, SUB, SUC1, SUC5, SUE4, SUF4, SULTR1;1, SULTR1;2, SULTR1;3, SULTR3;1, SULTR3;4, SULTR3;5, SULTR4;1, SUP, SUR1, SUS1, SUS3, SUS4, SUS6, SUT2, SUT4, SUVH1,
SUVH3, SUVH4, SUVH7, SUVH9, SUVR4, SUVR5, SVL1, SVL3, SVL5, SVR7, SWEET1, SWEET11, SWEET12, SWEET13, SWEET4, SWEET7, SWEET8, SWEET9, SWEETIE, SWN, SYD, SYN2, SYN3, SYP112, SYP131,
SYP23, SYP42, SYP52, SYP72, SYP81, SYTB, SYTD, TADA, TAF2, TAF5, TAFII15, TAG1, TAP38, TAR2, TAS1B, TAS3b, TBL1, TBL11, TBL19, TBL2, TBL26, TBL28, TBL32, TBL33, TBL34,
TBL35, TBL36, TBL39, TBL41, TBL43, TBL8, TBP1, TBP2, TCL2, TCP1, TCP11, TCP12, TCP14, TCP16, TCP2, TCP20, TCP3, TCP4, TCP8, TCX2, TEL1, TEM1, TES, TET14, TET15,
TET5, TET7, TET8, TET9, TFIIB, TFL1, TFL2, TGA1, TGA3, TGA6, TGA7, TGA9, TGG2, TGH, TH1, TH7, TH8, TH9, THA1, THE1, THO1, THO5, THY-1, TIC, TIC110,
Tic20-I, Tic32-IVa, Tic62, TIFY7, TIFY8, TIL1, TIL2, TIM, TIM10, TIM17-2, TIM17-3, TIM23-1, TIM44-2, TIM8, TIM9, TIN1, TINY2, TIP, TIP2, TIR1, TKI1, TL29, TLP-3, TLP1, TLP10,
TLP11, TLP3, TLP7, TLP8, TLP9, TMAC2, TMK1, TMKL1, TMN1, TMN6, TMT2, tny, TOC120, TOC132, TOC159, TOC34, Toc90, TOE2, TOE3, TOM20-3, TOM3, TOP1BETA, TOP6B, TOPP1, TOPP4,
TOPP6, TOR, TOZ, TPD1, TPK1, TPL, TPLATE, TPPD, TPPE, TPPF, TPPG, TPPI, TPPJ, TPR1, TPR12, TPR16, TPR2, TPR7, TPR9, TPS04, TPS1, TPS10, TPS11, TPS2, TPS3,
TPS4, TPS5, TPS8, TPX1, TPX2, TRA2, TRE1, TRFL10, TRFL5, TRFL6, TRFL7, TRFL8, TRM11, TRM12, TRM13, TRM14, TRM15, TRM19, TRM20, TRM21, TRM22, TRM23, TRM24, TRM25, TRM27,
TRM28, TRM30, TRM31, TRM33, TRM4, TRM7, TRM8, TRM9, TRN2, TRO, TRP1, TRZ4, TSA1, TSD2, TSF, TT12, TT16, TT4, TT7, TT8, TTA1, TTA2, TTL, TTL1, TTL4,
TUA1, TUB2, Tudor2, TYRDC, U1A, U2.7, U2A', U2B'', U3B, U3D, U6acat, UAP56a, UBC10, UBC11, UBC14, UBC17, UBC20, UBC23, UBC27, UBC29, UBC3, UBC30, UBC31, UBC36, UBC5,
UBC6, UBL5, UBP11, UBP12, UBP13, UBP17, UBP18, UBP1B, UBP20, UBP21, UBP22, UBP26, UBP27, UBP5, UBP7, UBP8, UBQ12, UBQ8, UCH3, UCN, UCNL, UCP2, UFO, UGD1, UGD3,
UGE1, UGE2, UGE3, UGE5, UGP1, UGP3, UGT71B5, UGT71C3, UGT72E2, UGT73B1, UGT73C6, UGT73D1, UGT74D1, UGT75B1, UGT76B1, UGT76C2, UGT76E1, UGT80B1, UGT84B1, UGT85A1, UGT85A2, UGT85A3, UGT85A7, UKL2, UKL3,
ULP1D, ULT1, UMAMIT1, UMAMIT10, UMAMIT11, UMAMIT15, UMAMIT16-psi, UMAMIT17, UMAMIT20, UMAMIT21, UMAMIT22, UMAMIT23, UMAMIT25, UMAMIT28, UMAMIT29, UMAMIT30, UMAMIT31, UMAMIT32, UMAMIT34, UMAMIT35, UMAMIT41, UMAMIT42, UMAMIT45, UNE12, UNE15,
UNE2, UNE4, UNE7, UPB1, UPI, UPL1, UPL4, URE, URED, URH1, UTR1, UTR2, UTR6, UVR3, UVR8, VAB3, VAD1, VAMP711, VAMP713, VAMP721, VAMP725, VAMP727, VAP27-1, VCL1, VEL1,
VEL2, VGDH2, VHA-A1, VHA-A2, VHA-A3, VHA-E2, VIIIA, VIM1, VIN3, VIP4, VIP5, VIT1, VLN1, VLN2, VLN3, VLN4, VND1, VPS2.3, VPS20.2, VPS22, VPS24.2, VPS26A, VPS26B, VPS28-1, VPS34,
VPS35C, VPS41, VPS54, VPS60.1, VRN1, VSR6, VSR7, VTC2, VTE5, WAK1, WAK3, WAKL1, WAT1, WAVE2, WAVE5, WAVH1, WDR55, WES1, WHY1, WHY3, WIH1, WIN1, WIP1, WIP3, WIP4,
WIP5, WLIM2a, WLIM2b, WNK1, WNK2, WNK7, WNK9, WOL, WOX1, WOX11, WOX12, WOX13, WOX14, WOX4, WOX5, WOX7, WOX8, WPP1, WPP2, WPP3, WR3, WRI1, WRI4, WRKY14, WRKY15,
WRKY17, WRKY18, WRKY20, WRKY21, WRKY23, WRKY25, WRKY27, WRKY28, WRKY29, WRKY30, WRKY36, WRKY39, WRKY4, WRKY42, WRKY47, WRKY48, WRKY51, WRKY53, WRKY54, WRKY55, WRKY59, WRKY61, WRKY65, WRKY66, WRKY69,
WRKY7, WRKY70, WRKY75, WRKY8, WRKY9, WRNEXO, WSIP2, WTF9, XBAT31, XBAT34, XBCP3, XCP1, XCP2, XCT, XERICO, XGD1, XIC, XID, XIF, XIG, XIH, XIJ, XIP1, XK-2, XLG2,
XLG3, XND1, XPB1, XPO1B, XRCC2, XRN2, XRN3, XRN4, XTH10, XTH11, XTH14, XTH15, XTH16, XTH26, XTH28, XTH29, XTH30, XTH31, XTH32, XTH33, XTH7, XTH9, XYL1, XYL4, XYP2,
YAB3, YAB5, YAK1, YLS2, YSL1, YSL3, YSL8, YUC1, YUC10, YUC2, YUC3, YUC4, YUC5, YUC6, YUC8, YUC9, Z-ISO, ZAC, ZAT11, ZAT6, ZCF125, ZCF37, ZDS, ZF14, ZFP11,
ZFP2, ZFP3, ZFP4, ZFP8, ZIF1, ZIFL1, ZIFL2, ZIGA4, ZIP1, ZIP6, ZIP7, ZML1, ZML2, ZPR1, ZPR2, ZPR3, ZPR4, ZTL, ZW18, ZW2

Transcription factor: DAG2 (AT2G46590)
